Set: sezary
Species: Homo sapiens
Database: Harmonizome dataset GeneRIF Biological Term Annotations
Set type: biological term
Association: gene-biological term associations from literature-supported statements describing functions of genes
Measurement: association by literature curation

Genes (46):
BCR, CCL19, CCL21, CD4, CD40LG, CDKN2A, CDKN2B, CDO1, CLU, CXCL13, DNM3, DPP4, EPHA4, FAS, FASLG, GPNMB, IL13, IL16, IL21, IL23A, KIR2DL1, KIR2DL3, KIR3DL2, KLRK1, LILRB1,
MIR21, MIR214, MIR342, MIR486-1, NCR1, NGF, NOTCH1, NTSR1, OPRM1, PDCD1, PLS3, PTEN, PTPN6, SAMHD1, SATB1, SDC4, STAT3, TNF, TNFAIP3, TP53, TWIST1
